MRPL22 (Homo sapiens): relations recorded in curated interaction databases

MRPL22 interacts with ACAD9 (BioGRID) [PMID 32877691]; ADCK2 (BioGRID) [PMID 27499296]; ATAD3A (IntAct) [PMID 22453275]; ATAD3B (IntAct) [PMID 22453275]; ATG16L1 (BioGRID) [PMID 30196744]; AUH (BioGRID) [PMID 32877691]; AURKAIP1 (IntAct/BioGRID) [PMID 29568061]; BCAR1 (BioGRID) [PMID 33001583]; BCL11A (BioGRID) [PMID 24981860]; BPTF (BioGRID) [PMID 24981860]; C17orf49 (BioGRID) [PMID 24981860]; C1QBP (BioGRID) [PMID 22904065, 32877691]; C8orf82 (BioGRID) [PMID 32877691]; CALCOCO2 (BioGRID) [PMID 33545068]; CCNF (BioGRID) [PMID 33729478]; CDK2AP1 (BioGRID) [PMID 24981860]; CFTR (IntAct) [PMID 36012204]; CHD3 (BioGRID) [PMID 24981860]; CISD3 (BioGRID) [PMID 27499296]; CLPP (BioGRID) [PMID 32628020]; COQ2 (BioGRID) [PMID 27499296]; COX8A (BioGRID) [PMID 34079125]; CS (BioGRID) [PMID 32877691]; CYLD (BioGRID) [PMID 27591049]; DDRGK1 (BioGRID) [PMID 32807901].
MRPL22 interacts with DDX39A (BioGRID) [PMID 32393512]; DLG3 (IntAct/BioGRID) [PMID 26496610]; DNAJA3 (BioGRID) [PMID 33957083]; DNAJC15 (BioGRID) [PMID 33957083]; DNAJC19 (BioGRID) [PMID 33957083]; DNAJC28 (BioGRID) [PMID 33957083]; DUSP11 (BioGRID) [PMID 27432908]; DYNLL2 (BioGRID) [PMID 24981860]; EFTUD2 (BioGRID) [PMID 28515276]; ESR2 (BioGRID) [PMID 29509190]; EXD2 (BioGRID) [PMID 32877691]; FAM162A (BioGRID) [PMID 22939629]; FASTKD2 (BioGRID) [PMID 32877691]; FAU (BioGRID) [PMID 24981860]; FBXW7 (BioGRID) [PMID 33658012]; GADD45GIP1 (IntAct/BioGRID) [PMID 25278503, 28892042, 33961781]; GATD3 (BioGRID) [PMID 27499296, 32877691]; GFM1 (BioGRID) [PMID 32877691]; GLP1R (BioGRID) [PMID 23864651]; GRSF1 (BioGRID) [PMID 32877691]; H1-4 (BioGRID) [PMID 33961781]; H1-7 (BioGRID) [PMID 33961781]; HEXIM1 (BioGRID) [PMID 29845934]; HINT2 (BioGRID) [PMID 32877691]; HNF4A (BIND) [PMID 14988562].
MRPL22 interacts with HNRNPA1 (BioGRID) [PMID 25324306]; HNRNPH1 (BioGRID) [PMID 26760575]; HSCB (BioGRID) [PMID 33957083]; HSPA8 (BioGRID) [PMID 32687490]; JUN (IntAct) [PMID 25609649]; KLF15 (IntAct/BioGRID) [PMID 35140242]; LAMTOR3 (BioGRID) [PMID 22939629]; LARP7 (BioGRID) [PMID 29845934]; LIN28A (BioGRID) [PMID 33961781]; LIN37 (BioGRID) [PMID 24981860]; LIN9 (BioGRID) [PMID 24981860]; LRPPRC (BioGRID) [PMID 32877691]; LRRK2 (IntAct) [PMID 31046837]; MALSU1 (IntAct/BioGRID) [PMID 28892042, 33961781]; MARCKSL1 (BioGRID) [PMID 22939629]; MARK2 (IntAct/BioGRID) [PMID 32707033]; MBD2 (BioGRID) [PMID 24981860]; MDH2 (BioGRID) [PMID 32877691]; MEPCE (BioGRID) [PMID 29845934]; METTL15 (BioGRID) [PMID 32877691]; METTL17 (BioGRID) [PMID 32877691]; MGST3 (IntAct) [PMID 29568061]; MIEF1 (IntAct) [PMID 28892042]; MOV10 (BioGRID) [PMID 22658674]; MPV17 (BioGRID) [PMID 22939629].
MRPL22 interacts with MRM1 (BioGRID) [PMID 29568061]; MRPL10 (IntAct/BioGRID) [PMID 25278503, 26344197, 28514442, 28892042, 33961781]; MRPL11 (IntAct/BioGRID) [PMID 25278503, 28892042, 32877691]; MRPL12 (IntAct/BioGRID) [PMID 28514442, 33961781]; MRPL13 (IntAct/BioGRID) [PMID 24981860, 25278503, 28892042, 33961781]; MRPL14 (IntAct/BioGRID) [PMID 22939629, 25278503, 28892042]; MRPL15 (IntAct) [PMID 25278503, 28892042]; MRPL16 (IntAct/BioGRID) [PMID 22939629, 25278503, 28892042]; MRPL17 (IntAct/BioGRID) [PMID 25278503, 26344197, 28892042]; MRPL18 (IntAct/BioGRID) [PMID 25278503, 28892042, 33961781]; MRPL19 (IntAct) [PMID 25278503, 28892042]; MRPL2 (IntAct/BioGRID) [PMID 25278503, 26344197, 28892042, 33961781]; MRPL20 (IntAct) [PMID 25278503, 28892042]; MRPL21 (IntAct) [PMID 25278503, 28892042]; MRPL23 (IntAct/BioGRID) [PMID 25278503, 28892042, 33961781]; MRPL24 (IntAct/BioGRID) [PMID 25278503, 26344197, 28892042]; MRPL27 (IntAct/BioGRID) [PMID 25278503, 28892042, 33961781]; MRPL28 (IntAct/BioGRID) [PMID 25278503, 26186194, 28892042]; MRPL3 (IntAct) [PMID 25278503, 28892042]; MRPL30 (IntAct/BioGRID) [PMID 25278503, 28892042, 33961781]; MRPL32 (IntAct) [PMID 25278503, 28892042]; MRPL33 (IntAct/BioGRID) [PMID 25278503, 28892042, 33961781]; MRPL34 (IntAct) [PMID 25278503, 28892042]; MRPL35 (IntAct) [PMID 25278503, 28892042]; MRPL36 (IntAct) [PMID 25278503, 28892042].
MRPL22 interacts with MRPL37 (IntAct/BioGRID) [PMID 25278503, 26344197, 28892042, 33961781]; MRPL38 (IntAct) [PMID 25278503, 28892042]; MRPL39 (IntAct/BioGRID) [PMID 25278503, 26186194, 28514442, 28892042, 33961781]; MRPL4 (IntAct/BioGRID) [PMID 25278503, 26186194, 28514442, 28892042, 33961781]; MRPL40 (IntAct) [PMID 25278503, 28892042]; MRPL41 (IntAct/BioGRID) [PMID 25278503, 28514442, 28892042, 33961781]; MRPL42 (IntAct/BioGRID) [PMID 25278503, 28514442, 28892042, 33961781]; MRPL43 (IntAct) [PMID 25278503, 28892042]; MRPL44 (IntAct) [PMID 25278503, 28892042]; MRPL45 (IntAct) [PMID 25278503, 28892042]; MRPL46 (IntAct) [PMID 25278503, 28892042]; MRPL47 (IntAct/BioGRID) [PMID 25278503, 26186194, 28514442, 28892042, 33961781]; MRPL48 (IntAct) [PMID 25278503, 28892042]; MRPL49 (IntAct) [PMID 25278503, 28892042]; MRPL50 (IntAct/BioGRID) [PMID 25278503, 26496610, 28514442, 28892042, 33961781]; MRPL51 (IntAct/BioGRID) [PMID 25278503, 28892042, 33961781]; MRPL52 (IntAct/BioGRID) [PMID 25278503, 28892042, 33961781]; MRPL53 (IntAct/BioGRID) [PMID 25278503, 28892042, 33961781]; MRPL54 (IntAct) [PMID 28892042]; MRPL55 (IntAct) [PMID 28892042]; MRPL57 (IntAct) [PMID 25278503, 28892042]; MRPL58 (IntAct/BioGRID) [PMID 20186120, 25278503, 28892042, 32877691]; MRPL9 (IntAct/BioGRID) [PMID 25278503, 26496610, 28892042]; MRPS12 (BioGRID) [PMID 32877691]; MRPS18A (IntAct) [PMID 25278503, 28892042].
MRPL22 interacts with MRPS26 (BioGRID) [PMID 32877691]; MRPS30 (IntAct/BioGRID) [PMID 25278503, 26186194, 28514442, 28892042, 33961781]; MRRF (BioGRID) [PMID 32877691]; MTA3 (BioGRID) [PMID 24981860]; MTERF3 (BioGRID) [PMID 32877691]; MTFMT (BioGRID) [PMID 32877691]; MTG2 (BioGRID) [PMID 32877691]; MTIF2 (BioGRID) [PMID 32877691]; MTIF3 (BioGRID) [PMID 32877691]; MTRES1 (BioGRID) [PMID 27499296, 32877691]; MTRF1 (BioGRID) [PMID 32877691]; MTRF1L (BioGRID) [PMID 32877691]; MTRFR (BioGRID) [PMID 32877691]; MYBL2 (BioGRID) [PMID 24981860]; MYC (BioGRID) [PMID 29467282, 35013218]; MYCN (BioGRID) [PMID 35013218]; NDUFAB1 (IntAct) [PMID 28892042]; NDUFS3 (BioGRID) [PMID 27499296]; NGRN (BioGRID) [PMID 32877691]; NR2C2 (BioGRID) [PMID 30463901]; NXF1 (BioGRID) [PMID 22658674]; OPTN (BioGRID) [PMID 33545068]; PARP1 (BioGRID) [PMID 35013556]; PMPCA (BioGRID) [PMID 32877691]; PMPCB (BioGRID) [PMID 32877691].
MRPL22 interacts with POLR3A (BioGRID) [PMID 26344197]; PPTC7 (BioGRID) [PMID 27499296]; PRKN (BioGRID) [PMID 35256949]; PRR3 (BioGRID) [PMID 33961781]; RAB5A (IntAct/BioGRID) [PMID 31980649]; RBMS2 (BioGRID) [PMID 33961781]; RC3H1 (BioGRID) [PMID 30209976]; RC3H2 (BioGRID) [PMID 30209976]; RECQL4 (BioGRID) [PMID 29229926]; RHOG (BioGRID) [PMID 31871319]; RIOK1 (BioGRID) [PMID 21081503]; RPL12 (BioGRID) [PMID 26344197]; RPL19 (BioGRID) [PMID 33961781]; RPL26 (BioGRID) [PMID 33961781]; RPL27A (BioGRID) [PMID 33961781]; RPL37 (BioGRID) [PMID 33961781]; RPL9 (BioGRID) [PMID 26344197]; RPL9P7 (BioGRID) [PMID 26344197]; RPL9P8 (BioGRID) [PMID 26344197]; RPN2 (BioGRID) [PMID 36168628]; RPS15A (BioGRID) [PMID 26344197]; RPS18 (BioGRID) [PMID 22939629]; RPS2 (BioGRID) [PMID 26344197]; RPS5 (BioGRID) [PMID 26344197]; RPS8 (IntAct/BioGRID) [PMID 26186194, 28514442, 33961781].
MRPL22 interacts with RPUSD4 (BioGRID) [PMID 32877691]; SAP30 (BioGRID) [PMID 24981860]; SERBP1 (BioGRID) [PMID 28695742]; SF3A1 (IntAct/BioGRID) [PMID 30021884]; SLIRP (BioGRID) [PMID 32877691]; SNRNP70 (BioGRID) [PMID 29802200]; SRSF4 (BioGRID) [PMID 33961781]; SSBP1 (IntAct/BioGRID) [PMID 22453275, 32877691]; SUDS3 (BioGRID) [PMID 24981860]; TACO1 (BioGRID) [PMID 32877691]; TARDBP (BioGRID) [PMID 20020773]; TBRG4 (BioGRID) [PMID 32877691]; TFAM (IntAct/BioGRID) [PMID 22453275, 32877691]; TMEM70 (BioGRID) [PMID 32877691]; TRIM28 (BioGRID) [PMID 29955894]; TRIM67 (BioGRID) [PMID 36215168]; TRMT61B (IntAct/BioGRID) [PMID 29568061]; TRUB2 (BioGRID) [PMID 32877691]; TSFM (BioGRID) [PMID 32877691]; TUFM (BioGRID) [PMID 22939629, 26344197, 32877691]; XRN2 (BioGRID) [PMID 29395067]; YBX1 (BioGRID) [PMID 33961781]; YBX2 (BioGRID) [PMID 33961781]; ZMYND11 (IntAct/BioGRID) [PMID 24981860]; ZRANB1 (BioGRID) [PMID 35944360].
MRPL22 is in a complex with DAP3 (CORUM) [PMID 14681386]; GADD45GIP1 (IntAct) [PMID 14681455, 25838379, 26789594, 27023846]; KGD4 (CORUM) [PMID 14681386]; LACTB (CORUM) [PMID 14681386]; MRPL1 (IntAct/CORUM) [PMID 14681386, 14681455, 25838379, 26789594, 27023846]; MRPL10 (IntAct/CORUM) [PMID 14681386, 14681455, 25838379, 26789594, 27023846]; MRPL11 (IntAct/CORUM) [PMID 14681386, 14681455, 25838379, 26789594, 27023846]; MRPL12 (IntAct/CORUM) [PMID 14681386, 14681455, 25838379, 26789594, 27023846]; MRPL13 (IntAct/CORUM) [PMID 14681386, 14681455, 25838379, 26789594, 27023846]; MRPL14 (IntAct/CORUM) [PMID 14681386, 14681455, 25838379, 26789594, 27023846]; MRPL15 (IntAct/CORUM) [PMID 14681386, 14681455, 25838379, 26789594, 27023846]; MRPL16 (IntAct/CORUM) [PMID 14681386, 14681455, 25838379, 26789594, 27023846]; MRPL17 (IntAct/CORUM) [PMID 14681386, 14681455, 25838379, 26789594, 27023846]; MRPL18 (IntAct/CORUM) [PMID 14681386, 14681455, 25838379, 26789594, 27023846]; MRPL19 (IntAct/CORUM) [PMID 14681386, 14681455, 25838379, 26789594, 27023846]; MRPL2 (IntAct/CORUM) [PMID 14681386, 14681455, 25838379, 26789594, 27023846]; MRPL20 (IntAct/CORUM) [PMID 14681386, 14681455, 25838379, 26789594, 27023846]; MRPL21 (IntAct/CORUM) [PMID 14681386, 14681455, 25838379, 26789594, 27023846]; MRPL23 (IntAct/CORUM) [PMID 14681386, 14681455, 25838379, 26789594, 27023846]; MRPL24 (IntAct/CORUM) [PMID 14681386, 14681455, 25838379, 26789594, 27023846]; MRPL27 (IntAct/CORUM) [PMID 14681386, 14681455, 25838379, 26789594, 27023846]; MRPL28 (IntAct/CORUM) [PMID 14681386, 14681455, 25838379, 26789594, 27023846]; MRPL3 (IntAct/CORUM) [PMID 14681386, 14681455, 25838379, 26789594, 27023846]; MRPL30 (IntAct/CORUM) [PMID 14681386, 14681455, 25838379, 26789594, 27023846]; MRPL32 (IntAct/CORUM) [PMID 14681386, 14681455, 25838379, 26789594, 27023846].
MRPL22 is in a complex with MRPL33 (IntAct/CORUM) [PMID 14681386, 14681455, 25838379, 26789594, 27023846]; MRPL34 (IntAct/CORUM) [PMID 14681386, 14681455, 25838379, 26789594, 27023846]; MRPL35 (IntAct/CORUM) [PMID 14681386, 14681455, 25838379, 26789594, 27023846]; MRPL36 (IntAct/CORUM) [PMID 14681386, 14681455, 25838379, 26789594, 27023846]; MRPL37 (IntAct/CORUM) [PMID 14681386, 14681455, 25838379, 26789594, 27023846]; MRPL38 (IntAct/CORUM) [PMID 14681386, 14681455, 25838379, 26789594, 27023846]; MRPL39 (IntAct/CORUM) [PMID 14681386, 14681455, 25838379, 26789594, 27023846]; MRPL4 (IntAct/CORUM) [PMID 14681386, 14681455, 25838379, 26789594, 27023846]; MRPL40 (IntAct/CORUM) [PMID 14681386, 14681455, 25838379, 26789594, 27023846]; MRPL41 (IntAct/CORUM) [PMID 14681386, 14681455, 25838379, 26789594, 27023846]; MRPL42 (IntAct/CORUM) [PMID 14681386, 14681455, 25838379, 26789594, 27023846]; MRPL43 (IntAct/CORUM) [PMID 14681386, 14681455, 25838379, 26789594, 27023846]; MRPL44 (IntAct/CORUM) [PMID 14681386, 14681455, 25838379, 26789594, 27023846]; MRPL45 (IntAct/CORUM) [PMID 14681386, 14681455, 25838379, 26789594, 27023846]; MRPL46 (IntAct/CORUM) [PMID 14681386, 14681455, 25838379, 26789594, 27023846]; MRPL47 (IntAct/CORUM) [PMID 14681386, 14681455, 25838379, 26789594, 27023846]; MRPL48 (IntAct/CORUM) [PMID 14681386, 14681455, 25838379, 26789594, 27023846]; MRPL49 (IntAct/CORUM) [PMID 14681386, 14681455, 25838379, 26789594, 27023846]; MRPL50 (IntAct/CORUM) [PMID 14681386, 14681455, 25838379, 26789594, 27023846]; MRPL51 (IntAct/CORUM) [PMID 14681386, 14681455, 25838379, 26789594, 27023846]; MRPL52 (IntAct/CORUM) [PMID 14681386, 14681455, 25838379, 26789594, 27023846]; MRPL53 (IntAct/CORUM) [PMID 14681386, 14681455, 25838379, 26789594, 27023846]; MRPL54 (IntAct/CORUM) [PMID 14681386, 14681455, 25838379, 26789594, 27023846]; MRPL55 (IntAct/CORUM) [PMID 14681386, 14681455, 25838379, 26789594, 27023846]; MRPL57 (IntAct) [PMID 14681455, 25838379, 26789594, 27023846].
MRPL22 is in a complex with MRPL58 (IntAct) [PMID 14681455, 25838379, 26789594, 27023846]; MRPL9 (IntAct/CORUM) [PMID 14681386, 14681455, 25838379, 26789594, 27023846]; MRPS10 (CORUM) [PMID 14681386]; MRPS11 (CORUM) [PMID 14681386]; MRPS12 (CORUM) [PMID 14681386]; MRPS14 (CORUM) [PMID 14681386]; MRPS15 (CORUM) [PMID 14681386]; MRPS16 (CORUM) [PMID 14681386]; MRPS17 (CORUM) [PMID 14681386]; MRPS18A (IntAct/CORUM) [PMID 14681386, 14681455, 25838379, 26789594, 27023846]; MRPS18B (CORUM) [PMID 14681386]; MRPS18C (CORUM) [PMID 14681386]; MRPS2 (CORUM) [PMID 14681386]; MRPS21 (CORUM) [PMID 14681386]; MRPS22 (CORUM) [PMID 14681386]; MRPS23 (CORUM) [PMID 14681386]; MRPS24 (CORUM) [PMID 14681386]; MRPS25 (CORUM) [PMID 14681386]; MRPS26 (CORUM) [PMID 14681386]; MRPS27 (CORUM) [PMID 14681386]; MRPS28 (CORUM) [PMID 14681386]; MRPS30 (IntAct/CORUM) [PMID 14681386, 14681455, 25838379, 26789594, 27023846]; MRPS31 (CORUM) [PMID 14681386]; MRPS33 (CORUM) [PMID 14681386]; MRPS34 (CORUM) [PMID 14681386].
MRPL22 is in a complex with MRPS35 (CORUM) [PMID 14681386]; MRPS5 (CORUM) [PMID 14681386]; MRPS6 (CORUM) [PMID 14681386]; MRPS7 (CORUM) [PMID 14681386]; MRPS9 (CORUM) [PMID 14681386].